# BIOCARTA_PITX2_PATHWAY

Organism: Homo sapiens
Source: MSigDB 2026.2.Hs, BioCarta pathways

Multi-step Regulation of Transcription by Pitx2. Many transcription factors play essential roles in normal development by determining the proliferation and differentiation of cells. The coordinated transcriptional control of proliferation in specific developmental cell types is crucial in multiple developmental settings. One of a family of three bicoid-related transcription factors, Pitx2 acts downstream of the extracellular signaling protein Wnt to drive proliferation of cells with specific developmental fates, including cells in the pituitary, cardiac outflow region, and muscle. Wnt binds to Frizzled, a G-protein coupled receptor, activating homologs of the Drosophila Disheveled protein. Activation of Frizzled and Disheveled inhibits the kinase GSK-3 beta, part of a protein complex in the absence of Wnt signaling, causing beta-catenin protein to accumulate in the cytoplasm. Beta-catenin is known to alter the function of transcription factors like TCF/Lef. One result of Wnt signaling is activation of the transcription factor Lef by beta-catenin, inducing Pitx2 expression. Wnt activation also changes Pitx2 from a repressor to an activator by causing transcriptional corepressors like histone deacetylase 1 (HDAC1) bound to Pitx2 to be exchanged for coactivators. With coactivators bound, Pitx2 activates transcription of genes that regulate the cell cycle like Cyclin D2. Different coactivators are recruited by Pitx2 and other transcription factors like Myc to the Cyclin D2 promoter, with CBP/p300 recruited first, followed by NLI/Ldb/CLIM, Tip60/TRRAP, and PBP coactivators. Many of these coactivators help to alter histone acetylation and chromatin structure as part of transcriptional activation. The activation of cell cycle genes by Pitx2 ultimately stimulates the proliferation of specific cell types with the confluence of tissue-specific gene expression, growth factor signaling and coactivator recruitment.

Members (16):
APC, AXIN1, CREBBP, CTNNB1, DVL1, EP300, FZD1, GSK3B, HDAC1, KAT5, LDB1, LEF1, MED1, PITX2, TRRAP, WNT1
